Organism: Xenopus laevis
Source: Gene Ontology annotations
Aspect: biological process
Evidence codes: IEA electronic annotation

Genes annotated directly (3):
- nrp1.L (neuropilin 1 L homeolog): acts upstream of or within, IEA
- nrp2.L (neuropilin 2 L homeolog): acts upstream of or within, IEA
- nrp2.S (neuropilin 2 S homeolog): acts upstream of or within, IEA

GO term: vascular endothelial growth factor signaling pathway
The series of molecular signals initiated by vascular endothelial growth factor (VEGF) binding its receptor on the surface of the target cell, and ending with the regulation of a downstream cellular process, e.g. transcription.
Identifier: GO:0038084
Synonyms: vascular endothelial growth factor signalling pathway; VEGF signaling; VEGF-activated signaling pathway
Parent terms: is a cell surface receptor protein tyrosine kinase signaling pathway; part of cellular response to vascular endothelial growth factor stimulus
